Chronic Rhinosinusitis With Nasal Polyps
Homo sapiens, Harmonizome dataset DisGeNET Gene-Disease Associations

Link: https://www.disgenet.org/browser/0/1/0/C4524092
Set type: disease
Association: gene-disease associations curated from genetic association studies
Measurement: genetic association by data aggregation from genome-wide association and other genetic association studies

Genes (164):
IL21, VSIR, SOCS1, TIPE2, IFNL1, TRPC6, ALOX15, POSTN, CTNNB1, HAVCR2, RAG1, S1PR1, AHR, TAC1, MYDGF, HMGB1, TNFSF8, BCL6, CLDN7, FZD5, TWIST1, CD1C, BMP7, MET, IL37,
MUC4, CCL18, MMP2, HLCS, PDCD1, CD274, IL22, IL5, SIRT6, PDCD1LG2, TSLP, RNASE3, PTGS1, MUC5B, FN1, IL17RB, OCLN, TP53, NOS2, TGFB1, CSF2, DIABLO, CCL24, CXCL8, IL32,
CAT, IL23A, IL4, AGER, CPB2, TRPV1, TAS2R38, NOTCH1, AREG, ICAM1, VIM, IFNG, ISYNA1, IL17A, CST2, RAG2, CST1, F2RL1, STAT3, HIF1A, VEGFA, TNFSF4, CYSLTR1, ZAP70, PPARG,
CCL25, IL9, RFX8, CCL26, CXCR4, CXCR5, JAG1, HSD11B1, PTGS2, CASP3, ENPP3, SLC5A1, GPR17, GATA3, TIMP1, IL4R, PLAT, TNFSF13B, TREM1, IL25, CLDN1, TAC4, SEA, SLC52A1, CAMP,
MUC5AC, NTN4, ADAMDEC1, TLR3, SIT1, SGK1, MEX3B, IL33, MUC1, TACR1, CCL11, MAPK8, NR1I2, PTGER4, MMP7, IL22RA1, EPCAM, CCL28, MPO, IL10, NR3C1, MT-CO2, MMP9, CLC, PTK2B,
ORAI1, IL13, BMP4, BICD2, SPP1, CD1A, FOXP3, ACKR3, SOD2, SLC26A4, SYVN1, CHI3L1, ATP11A, BPIFA1, SSRP1, HSD11B2, ABCB1, TEAD1, VWF, IDO1, CDK5, CXCL12, CHRDL1, CXCL13, RTN4R,
SOCS3, BMPR1A, AKT1, TNF, HGF, HLA-DRA, PTEN, CD69, TNFRSF8, RORC, MMP1, GDF2, CHIA, OSM
